Organism: Mus musculus
Source: Rat Genome Database disease ontology annotations
Evidence codes: IAGP association of genotype and phenotype; ISO sequence orthology

Genes annotated directly (2):
- Alpl (alkaline phosphatase, liver/bone/kidney): IAGP from MouseDO; ISO from CTD; ISO from OMIM; 1 more
- Col11a2 (collagen, type XI, alpha 2): ISO from ClinVar PMID:28492532

Disease: infantile hypophosphatasia
A hypophosphatasia that has material basis in homozygous or compound heterozygosity mutation in the gene encoding tissue-nonspecific alkaline phosphatase (ALPL) on chromosome 1p36.
Identifier: DOID:0110914
Synonyms: HOPS; HPPI; phosphoethanolaminuria
Parent terms: is a hypophosphatasia
